Organism: Caenorhabditis elegans
Source: WormEnrichr library Pfam Domains 2019
Set type: genes whose proteins contain a domain or belong to a family

Genes (34):
- gcy-8 (Receptor-type guanylate cyclase gcy-8)
- gcy-32 (Soluble guanylate cyclase gcy-32)
- gcy-19 (Guanylate cyclase)
- gcy-6 (Receptor-type guanylate cyclase gcy-6)
- gcy-28 (Receptor-type guanylate cyclase gcy-28)
- gcy-25 (Receptor-type guanylate cyclase gcy-25)
- gcy-29 (Receptor-type guanylate cyclase gcy-29)
- gcy-35 (Guanylate cyclase domain-containing protein;Soluble guanylate cyclase gcy-35)
- gcy-9 (Receptor-type guanylate cyclase gcy-9)
- gcy-15 (Receptor-type guanylate cyclase gcy-15)
- odr-1 (guanylate cyclase)
- gcy-14 (Receptor-type guanylate cyclase gcy-14)
- gcy-23 (Receptor-type guanylate cyclase gcy-23)
- gcy-12 (Receptor-type guanylate cyclase gcy-12)
- gcy-1 (Receptor-type guanylate cyclase gcy-1)
- gcy-11 (Receptor-type guanylate cyclase gcy-11)
- gcy-13 (Receptor-type guanylate cyclase gcy-13)
- gcy-2 (pseudo)
- gcy-20 (Receptor-type guanylate cyclase gcy-20)
- daf-11 (Receptor-type guanylate cyclase daf-11;guanylate cyclase)
- gcy-17 (Receptor-type guanylate cyclase gcy-17)
- gcy-36 (Soluble guanylate cyclase gcy-36)
- gcy-22 (Receptor-type guanylate cyclase gcy-22)
- gcy-34 (Soluble guanylate cyclase gcy-34)
- gcy-37 (Soluble guanylate cyclase gcy-37)
- gcy-7 (Guanylate cyclase;Receptor-type guanylate cyclase gcy-7)
- gcy-18 (Receptor-type guanylate cyclase gcy-18)
- gcy-21 (Receptor-type guanylate cyclase gcy-21)
- gcy-33 (Soluble guanylate cyclase gcy-33;guanylate cyclase)
- gcy-3 (Guanylate cyclase;Receptor-type guanylate cyclase gcy-3)
- gcy-5 (Receptor-type guanylate cyclase gcy-5)
- gcy-31 (Soluble guanylate cyclase gcy-31;guanylate cyclase)
- gcy-27 (Receptor-type guanylate cyclase gcy-27)
- gcy-4 (Receptor-type guanylate cyclase gcy-4)

Gene list: Guanylate cyc
